# bipartite

Organism: Homo sapiens
Source: Harmonizome dataset GeneRIF Biological Term Annotations
Set type: biological term
Association: gene-biological term associations from literature-supported statements describing functions of genes
Measurement: association by literature curation

Genes (39):
- AICDA (activation induced cytidine deaminase)
- AKT1 (AKT serine/threonine kinase 1)
- ANAPC10 (anaphase promoting complex subunit 10)
- CDC7 (cell division cycle 7)
- CDH1 (cadherin 1)
- CENPU (centromere protein U)
- DBF4 (DBF4-CDC7 kinase regulatory subunit)
- DNAJC11 (DnaJ heat shock protein family (Hsp40) member C11)
- ELMO1 (engulfment and cell motility 1)
- ERBB3 (erb-b2 receptor tyrosine kinase 3)
- FGF1 (fibroblast growth factor 1)
- FGF2 (fibroblast growth factor 2)
- GEMIN5 (gem nuclear organelle associated protein 5)
- IKBKG (inhibitor of nuclear factor kappa B kinase regulatory subunit gamma)
- IL16 (interleukin 16)
- ITGA8 (integrin subunit alpha 8)
- ITGB1 (integrin subunit beta 1)
- KIF5B (kinesin family member 5B)
- KPNA2 (karyopherin subunit alpha 2)
- LARP6 (La ribonucleoprotein 6, translational regulator)
- MAOB (monoamine oxidase B)
- NR1I2 (nuclear receptor subfamily 1 group I member 2)
- NUDT6 (nudix hydrolase 6)
- ONECUT1 (one cut homeobox 1)
- PI4KA (phosphatidylinositol 4-kinase alpha)
- PPARA (peroxisome proliferator activated receptor alpha)
- PTPN6 (protein tyrosine phosphatase non-receptor type 6)
- RAD18 (RAD18 E3 ubiquitin protein ligase)
- RAD51 (RAD51 recombinase)
- RIGI (RNA sensor RIG-I)
- RNF168 (ring finger protein 168)
- RNF169 (ring finger protein 169)
- STAT1 (signal transducer and activator of transcription 1)
- TERT (telomerase reverse transcriptase)
- TPR (translocated promoter region, nuclear basket protein)
- UIMC1 (ubiquitin interaction motif containing 1)
- UPF1 (UPF1 RNA helicase and ATPase)
- UPF2 (UPF2 regulator of nonsense mediated mRNA decay)
- WAPL (WAPL cohesin release factor)
